small metanephros
Mus musculus, Mouse Genome Informatics, Mammalian Phenotype annotations of single-gene genotypes

reduced size of the primordium of the permanent kidney, which develops later than and caudal to the mesonephros, from the mesonephric duct and nephrogenic cord

Identifier: MP:0011365
Synonyms: decreased metanephron size; reduced metanephron size; small hind kidney; small metanephra; small metanephroi
Parent terms: is a abnormal metanephros morphology

Genes whose perturbation gives this phenotype (5):
- Dspp (dentin sialophosphoprotein): Dspp<tm1Kul>/Dspp<tm1Kul> PMID:16937369
- Dlg1 (discs large MAGUK scaffold protein 1): Dlg1<Gt(gt1.8geo)1Ber>/Dlg1<Gt(gt1.8geo)1Ber> PMID:16105026
- Lgr4 (leucine-rich repeat-containing G protein-coupled receptor 4): Lgr4<tm1.2Knis>/Lgr4<tm1.2Knis> PMID:21523854
- Bcl2 (B cell leukemia/lymphoma 2): Bcl2<tm1Sjk>/Bcl2<tm1Sjk> PMID:7840250; Bcl2<tm1Dlo>/Bcl2<tm1Dlo> PMID:11709185
- Wnt4 (WNT family member 4): Wnt4<tm1Amc>/Wnt4<tm1Amc> PMID:15930111
